# Eif4e-cup complex (ECUP)

Organism: Drosophila melanogaster
Source: FlyBase gene groups

Members (2):
- cup (cup)
- eIF4E1 (eukaryotic translation initiation factor 4E1)

Identifier: FBgg0001981
